Bmp15
Mus musculus, miEAA, miRTarBase mature

microRNAs (2):
- mmu-miR-3965
- mmu-miR-698-3p
